Structure: OLQsoVL
Species: Caenorhabditis elegans
Database: WormBase anatomy annotations
Description: Quadrant outer labial socket
Identifier: WBbt:0004424
Parent terms: is a OL socket cell; part of anterior ganglion (ant); part of OL quadrant ventral left sensillum

Genes expressed here (9):
- dpy-14 (Nematode cuticle collagen N-terminal domain-containing protein): WBPaper00027121
- dpy-31 (Zinc metalloproteinase dpy-31): WBPaper00035910 | enriched, WBPaper00065841
- grd-16 (Ground-like domain-containing protein): enriched, WBPaper00065841 | uncertain, WBPaper00028754
- grl-18 (Ground-like domain-containing protein): enriched, WBPaper00065841 | uncertain, WBPaper00028754
- itx-1 (InTestinal NeureXin-like): WBPaper00037763
- lev-8 (AcetylCholine Receptor): WBPaper00025035
- nhr-67 (Nuclear hormone receptor family member nhr-67): WBPaper00035106
- pnc-1 (nicotinamidase): WBPaper00045161
- ptr-10 (SSD domain-containing protein): WBPaper00031917 | enriched, WBPaper00065841

Genes expressed here: WBPaper00034741 (4):
unc-7, inx-5, inx-13, inx-12

Genes expressed here: enriched, WBPaper00065841 (196):
C49H3.16, dpy-13, pqn-35, atf-8, lpr-6, W09G12.10, ptr-16, bus-10, dyf-4, ptr-1, sru-27, dbd-9, ceh-43, C30G12.4, C26B9.3, C11H1.9, Y71G12B.25, col-34, C18D11.1, dhs-5, lpr-5, cuti-1, C36B7.5, abu-13, rig-4,
abch-1, ptr-15, dbd-5, C34C12.6, dhs-16, lpr-3, dex-1, F56B3.2, Y53F4B.27, lips-7, col-61, jud-4, cutl-29, C01B10.11, R08A2.5, col-154, Y38H6A.5, pugs-4, H10E21.4, K12G11.6, wrt-6, let-4, dbd-8, cdh-3, K03H9.3,
aagr-4, F32D8.7, Y45F10D.14, oac-46, C52G5.2, col-68, Y32G9B.1, R102.11, mltn-13, col-14, F33D4.6, C05D9.4, cutl-17, W02F12.8, daf-6, nas-7, cutl-21, nsy-4, Y48G8AL.12, che-14, F36H1.11, ZK154.1, F56D3.1, M03F4.6, atf-2,
Y18H1A.9, grd-12, lgc-21, blmp-1, bed-3, H03E18.1, ceh-30, B0393.5, spi-1, cutl-28, sqt-3, F39D8.3, grl-12, T17H7.7, B0403.5, F57G12.2, ram-5, F44E2.4, lips-3, abcx-1, R07E5.4, C08G9.2, col-186, cpg-23, paqr-3,
F58E6.13, col-69, col-109, bus-24, acs-3, cutl-4, C07E3.10, phlp-2, fshr-1, col-111, dbd-7, sem-2, mam-5, cutl-8, col-33, T13C2.2, Y48G8AL.16, nhr-25, W06A11.1, col-177, F18E9.4, lon-8, let-653, nas-13, lin-42,
C15F1.2, col-174, F01D5.6, C06E7.4, R03H10.2, ZK84.1, spp-13, C06G1.1, cutl-20, mam-8, mua-3, T19A5.3, cpg-22, acn-1, R02E4.3, F57F5.3, Y54F10AM.6, F10D11.6, cutl-24, dbd-15, hhat-1, lipl-6, lpr-4, M03E7.2, cpn-2,
Y105E8A.13, T06D8.10, igcm-1, col-173, col-97, C16B8.2, ptr-18, F46G11.2, mab-7, cutl-9, F59F5.7, elf-1, ltd-1, col-89, suro-1, qua-1, lgc-27, dbd-14, grh-1, abu-12, R05G9R.1, noah-2, lin-26, txdc-12.1, T16G1.2,
Y46G5A.29, agmo-1, ptr-17, eat-20, F33A8.7, hil-7, lpr-1, lips-9, col-48, ptr-2, ptr-4, K02G10.15, C35A11.2, mlt-9, col-113, mboa-1, col-105, hpo-36, mlt-8, C11H1.5, T19B10.2

Genes expressed here: uncertain, WBPaper00028754 (8):
grl-13, grl-1, grl-17, grl-6, grd-8, grl-8, grl-29, grl-2
